arylesterase activity
Xenopus laevis, Gene Ontology annotations

Catalysis of the reaction: a phenyl acetate + H2O = a phenol + acetate.

Identifier: GO:0004064
Parent terms: is a carboxylic ester hydrolase activity
Aspect: molecular function
Evidence codes: IEA electronic annotation

Genes annotated directly (2):
- pon2.L (paraoxonase 2 L homeolog): enables, IEA
- pon2.S (paraoxonase 2 S homeolog): enables, IEA
